microRNA set: ACCAGGG
Species: Homo sapiens
Database: miEAA, miRBase Seed family mature

microRNAs (1):
- hsa-miR-6753-5p
